Organism: Homo sapiens
Source: Enrichr library PFOCR Pathways 2023
Set type: genes read from a pathway figure of a published paper
Resource: https://pfocr.wikipathways.org/

Genes (9):
- FH (fumarate hydratase)
- PC (pyruvate carboxylase)
- C4A (complement C4A (Chido/Rodgers blood group))
- C4B (complement C4B (Chido/Rodgers blood group))
- FLNB (filamin B)
- C3 (complement C3)
- CRP (C-reactive protein)
- PCX
- C2 (complement C2)

Gene list: PMC7934421 F1
Study: PMC7934421
